Organism: Caenorhabditis elegans
Source: WormEnrichr library GO Biological Process AutoRIF Predicted zscore
Set type: genes predicted for the term from their co-expression with genes already linked to it

Genes (200):
aap-1, act-2, ani-1, apc-1, apc-17, apr-1, ari-1.4, aspm-1, athp-1, athp-2, atm-1, B0205.1, bltp-2, bmk-1, brf-1, bub-3, C08F8.3, C28A5.1, C49F5.6, C50B6.3, C50F2.2, capg-1, ccep-97, cdc-5L, cdk-1,
cdl-1, ced-4, ced-9, cfp-1, chk-1, citk-1, citk-2, ctf-4, cyb-1, cyk-4, D2030.8, dcap-2, dcr-1, dna-2, dnsn-1, drsh-1, dscc-1, dsh-2, efl-1, emb-5, ergo-1, eri-1, F12F6.1, F23D12.2, F46B6.5,
fcd-2, gei-6, gld-3, gldr-2, glh-3, glp-1, gon-14, gon-4, gsox-1, H04D03.2, hat-1, hcf-1, hcp-1, hcp-2, hcp-4, hcp-6, hel-1, him-1, him-17, hira-1, hrpf-2, hrpk-2, hsr-9, icp-1, ifet-1,
ints-7, isw-1, jhdm-1, jmjd-2, K09E3.7, kle-2, klp-19, lag-1, lex-1, lin-35, lin-54, lin-65, lsd-1, mat-1, mbtr-1, mcd-1, mcm-10, mcm-2, mcm-3, mcm-4, mcm-7, meg-4, mei-1, mel-28, mes-4,
mip-2, mre-11, mrg-1, msh-6, mut-7, nasp-2, nefr-1, nfi-1, nmy-2, noca-1, nop-1, npp-10, npp-14, npp-15, npp-21, npp-3, npp-5, npp-6, npp-8, orc-1, orc-4, pbrm-1, pcmd-1, pcn-1, phf-10,
pig-1, plk-1, pola-1, pold-1, pole-1, polq-1, ppm-1.D, pqe-1, pqn-59, prp-8, R119.1, rad-51, rcor-1, rfc-3, rga-3, rgr-1, rha-1, rif-1.1, rmh-1, rnr-1, rod-1, rsa-2, sas-1, scc-1, scc-3,
set-21, set-24, set-5, sftb-1, sin-3, skp-1, smc-3, smc-4, smc-5, smc-6, smgl-2, sna-2, snpc-4, spat-1, spd-2, spr-5, spt-16, srgp-1, sumv-1, sup-17, sur-2, swsn-2.2, swsn-7, T07F8.4, T16G12.6,
T19H12.2, T24D1.2, tba-1, tim-1, tlk-1, top-2, trcs-2, trr-1, ubr-5, ulp-2, unc-40, unc-59, unc-71, wapl-1, wee-1.3, xpo-1, Y119C1A.1, Y24F12A.1, Y48G1C.8, Y77E11A.7, ythc-2, zen-4, ztf-8, zyg-12, zyg-9

Gene list: protein-DNA complex assembly (GO:0065004)
